# LDB1 (LIM domain binding 1) (part 5 of 7)

Organism: Homo sapiens
Source: GTRD 20.06
Method: at least one ChIP-seq meta-cluster of the factor in the promoter, -1000 to +100 bp from the transcription start site

Bound genes, continued:
ENSG00000103200, ENSG00000233672, CCAR1, MBTPS2, ARL5B, ENSG00000279865, TAX1BP1-AS1, ENSG00000176124, ESS2, HDHD3, GLUD1, PREPL, ENSG00000283467, RN7SL771P, ENSG00000260608, GAPVD1, ZNF875, ENSG00000266913, LOXL2, IL23A, TMEM167B, HGSNAT, ERO1B, PTER, DCUN1D4,
EVC2, AC034102.6, RNU6-927P, ENSG00000224465, HRAS, PON2, NR1H3, SERPINB6, PAX8, DMXL2, KAZALD1-DT, RNF41, ZNF74, LINC02391, GRHL1, MIR5583-1, AC008738.1, TMED7-TICAM2, ETFDH, AC108865.1, QPCTL, PSMG2, SON, ENSG00000221857, ENSG00000216775,
MRPS18C, POU2F2, DMP1-AS1, BCOR, TOMM20, AC087276.2, MTPN, KCTD21, REPIN1, RAB11FIP1, NMNAT1, NDE1, KCNG1, SOX12, AC090679.2, ENSG00000223799, GRK3, ENSG00000272894, TREML2, CD276, HS6ST1, SMBD1P, TPRG1, MYH10, RGL2,
CYP1A1, P3H2, WDR13, CCDC102A, ACTN1-DT, HAUS8, FAM78A, COQ2, ENSG00000279450, RAB39A, NOTCH2, ZBTB45, NR1I2, MEST, DDX6, ENSG00000279491, ANKRD46, CHTOP, CXXC5-AS1, ABCG4, TUBA1C, D2HGDH, TET2, DCAKD, TRPC6,
RNF157-AS1, SLC25A20, ENSG00000268643, MTRF1L, MIR1976, ITGAX, TWSG1, KPNA2P1, RPL13A, CBL, FAM162A, RWDD3-DT, RSBN1, IL33R, BLTP2, TTLL6, MIR584, MYL3, CFAP43, JPT1, PI4KA, CHKB, EDEM2, SPMIP11, METTL22,
DENND6B, STAT1, TMEM107, AC022784.6, NT5C3B, ADISSP, LOC124900361, NADK2, PEX6, ENSG00000271918, ENSG00000215154, MIR4500HG, SNRPF, NKX2-8, SULT2B1, ZNF689, RPP38-DT, APOL6, FAM174A-DT, ADRA2C, AGPS, APOL2, MFSD1, AC104564.2, GGPS1,
RPL34P23, VSIR, MTG2, TXK, CFAP45, CSNK2B, MMADHC, ANAPC10, ENSG00000215380, COQ7-DT, NFIL3, NUDCD2, PTX3, AP001107.5, AVIL, IDH3A, ATP6V0A2, POLR1E, ENSG00000255663, LINC00680, SLC37A4, AC005779.2, ENSG00000252211, MIR4757, CLN6,
ENSG00000278324, CDH13-AS2, GPR65, SNORD25, TTI2, ARPC1B, CCDC186, NOL12, ZNF644, BEND3P2, ZDHHC19, TMA7B, AK7, ITSN1, PPIP5K2, SLC41A3-AS1, SLC4A8, CHRM1, LOC101929073, RGS5, DDX20, DZIP1, PRSS23, SERTAD2, ENSG00000276609,
P2RY6, TFCP2, PPP3CA, LYRM4, HIP1, AC011466.1, ENSG00000224614, AZU1, KCNIP4, AC105105.1, MISFA, DDX47, FBXL9P, YPEL4, AC009126.1, FPR2, VPS35L, RNU1-80P, NLRP7, CARMIL2, ENSG00000229559, PRSS57, SLC9A6, ETV5, IRF2,
MTERF1, PSAP, COL6A4P1, SMARCAD1-DT, SWSAP1, LOC124900339, CA11, BACE1, ENSG00000253843, CACNB3, ENSG00000228848, FMNL1, KLF11, FMO5, ZDHHC15, ZNF354A, TXNDC5, ATP13A3, MSI2, ENSG00000214106, AC104985.2, ZNF721, KITLG, SLC16A14, ENSG00000258325,
AL162258.2, AC008115.3, ADAMTS3, RN7SL153P, EPB41L5, LOC105374655, AC118755.2, ITGAE, ERN1, ANKS6, MAP6D1, PPP1R9B, HOMEZ, AARS1, RPL35AP14, RPSA, BABAM1, MIR3945, H2BC18, ACTR1A, PARL, EPS8L1, REL-DT, TRMT5, ACLY,
ENSG00000256810, GORAB, ENSG00000229048, ASL, STK11IP, PCAT7, SPOCK3, DIDO1, PTBP3, ENOPH1, WASF2, ACVR1C, ZC3H18, ERC1, DMC1, ENSG00000228638, HMGB3P18, LOC124900193, METTL4, B3GNT4, MZT2A, COMMD2, ASNS, ASPHD1, MFSD2B,
LAMA1, ZNF619, EPHA5, PPIL3, SPTAN1, DIAPH2, FAM24B, CYBC1, SCAANT1, ENSG00000279610, ALKBH6, XNDC1N, JMJD8, MRFAP1L2, CCNO, USP37, CLPTM1, MTCP1, FAM3A, RAET1E, PGLS, RUVBL1-AS1, VAMP4, ZNF695, PEX14,
BCR, RND1, DUT, TBX3, ZFP64, PLA2G4A, MAEA, USP14, EHD3, ZNF337-AS1, ZNF639, RPL7L1P21, RABGEF1, CRYZL2P-SEC16B, ALDH1B1, ENSG00000213204, RAB4A, SNX30-DT, ZNF623, CSTF2, RAPGEFL1, Z99774.1, ENSG00000248682, HMGCL, ENSG00000257883,
NSMCE1, ZBTB9, TRIP11, RMDN2, ZNF593, PLEKHO1, ARHGEF28, ENSG00000244627, AC091887.1, LTN1, CDC42EP4, PTPRD, MMP28, ZNF496, RPAP2, CCT5, LGALS3, LOC730098, METTL2A, BTF3, AC073610.2, SRD5A3-AS1, TSNAX-DISC1, UBE2E2, ZNF331,
FHIT, GSX2, RSRP1, STARD3NL, H2BC5, MAGI2, DNAJB6, VWA5A, TAFA2, HACL2, ENSG00000224232, RPRD1A, TIMM8B, S100A9, ENSG00000236580, HDAC7, ANKRD65, FAM114A2, SMTN, INSL6, ZBTB1, PLAU, TMEM41A, NCOA5, SEPHS1,
FFAR4, MIR579, AC069213.1, CLYBL, ENSG00000272556, AC124784.1, SPOP, THAP5, AL390763.1, C1GALT1, PRX, AADAT, CPEB1, ARHGEF2-AS2, C5orf34, AP005482.2, FADS3, CD81, MLH1, TBC1D20, RNA5SP488, CD6, AC005746.1, AC010319.3, AC092068.1,
RNU11, RBM17, ZFP69B, ENSG00000272273, UMLILO, ARID3A, ENSG00000249372, NUP58, LIN7C, ING1, ZNF687, DUS3L, PFKM, KHDC1, AC087273.1, EHBP1-AS1, PRXL2C, MIR4458HG, FAM43A, RPS10P3, DNAAF19, ITGA2, THOC3, VBP1, TOP2B,
MT-TG, POM121L2, AL139412.1, PDCL3, LCMT1-AS1, ENSG00000231566, DMTF1-AS1, SYF2, CD34, AZIN1, SLC35G2, ZNF691-DT, ICAM4-AS1, ACVR2A, ENSG00000279677, ZBBX, HM13-AS1, ENSG00000268361, ENSG00000215177, RNF103-CHMP3, NRGN, MYRF-AS1, LINC02762, RTBDN, MIEF1,
ACTG1, MTMR2, KRTCAP2, RNU6-210P, ZNF511, CCNB2, LOC105370792, ATP23, SLC9A5, Z94721.1, EXOSC10, AGO3, ENSG00000233396, UBE4A, MPHOSPH6, PSPC1, SH3KBP1, RALGAPA1, ENSG00000225720, ICAM2, ENSG00000272734, INO80, AC008686.1, ENSG00000245281, GRPEL1,
ANKRD33B, ENSG00000273345, HOXA1, COX7C, ZNF160, ENSG00000254483, APOBEC3A, ENSG00000224086, HNRNPD, ISY1, ABHD17B, UBE2H, SPTB, AL138830.1, ENSG00000250508, IL21R, AL355001.2, ARMCX5-GPRASP2, SURF4, PMS1, RNY1, CCND3P1, ABHD10, LINC01012, PUSL1,
TRPM8, SNORA65, ENSG00000231294, AC093620.1, SLC35F2, PURG, NUDT16-DT, MTMR9, SF3B1, ZIC2, RNU6-563P, CAB39, RNF222, ENSG00000266891, PPOX, ENSG00000256206, RIOX1, MT1X, PRIMPOL, RPRML, ERBB3, ENSG00000280104, SNX17, CPED1, EIF4E2,
MAN1B1-DT, CABP4, RAPGEF3, ATP6V0E1, ATP6V1B2, BTN2A1, SMKR1, EPM2A, ZNF227, AL354813.1, GNL3, C1QTNF1-AS1, LINC00629, ENSG00000269026, GTF2IP12, TUBB2A, KNOP1, FAR2, ENSG00000263063, PTMA, TRABD, PLCB3, SLC25A44, CREB3L3, LBHD1,
SNIP1, JRK, MT-CO1, MIR4435-2HG, LINC03146, AC011337.1, AC011374.1, LAMP2, SLC35A3, LOC105378933, SLC9A7P1, THADA, AL356859.1, RIN2, ANP32A, ZNF652, MIR4470, CCDC198, MKI67, AK6, CARMIL3, TCEAL1, TLN2, CD53, SAMD15,
F11, LINC00973, ARID5A, MYBPC2, ENSG00000267475, ENSG00000206976, SOCS1, NIBAN3, AHSA1, EXOC6, SEMA3F-AS1, LOC105378289, LOC124900476, ADAM24P, KAT6B, CLINT1, ATP1B1, KLHL24, JDP2, FOXP2, MRPS14, MIR762HG, AP003559.1, ENSG00000275468, AKAP1,
CREB3L2, STIM1-AS1, KRT17P6, CD247, ENSG00000280163, CNKSR2, TBC1D12, MUC1, PLB1, GPR132, GSPT1, ZNF438, LNCTAM34A, SUCLG2-DT, AL359458.1, ZNF773, HSDL2, AP3S1, FBXO31, KC877392.1, AC009403.2, CSRP1, HPSE2, GPR85, UNC13D,
TADA3, COLEC11, TTLL9, MIR17HG, KLHL18, TATDN2, SLC25A38, CARS2, ZMYM4, DHRS11, MKKS, ENSG00000280194, SLC19A2, H1-5, CREB3L4, AC135178.4, OSBPL11, LINC02609, LOC105375903, ENSG00000248884, C1GALT1C1L, CUTA, IGFL1P2, ENSG00000278863, PPP2R2C,
MORN5, LOC100422564, ENSG00000235297, TIGD6, POLM, TAF3, DTD1-AS1, EDC4, IGLL1, ENSG00000253691, ENSG00000269514, AL365436.2, CITED4, ENSG00000151067, ENSG00000264488, RPL21P130, RPL10A, ZNF223, PPA2, ENSG00000247199, FAM76B, AGTRAP, APH1A, ITFG2-AS1, CD2AP,
GOLGA2P5, TMEM43, POLE, TUT7, U2SURP, NOL8, FANCI, PAAF1, AC024575.1, NDFIP1, LOC105377797, TMEM116, HMGN1P12, AL121906.1, ASPDH, ROM1, MAP4, CFAP73, ZSWIM1, ZC3H7B, CATSPER1, AP003419.3, FRY, SLC25A36, ADAM32,
NHLRC3, ARID2, SSR1, MED22, MIR3153, DACT3, PSME4, ZNF33B, TMEM183AP5, BCL6, ELFN1-AS1, TOX-DT, MAPK6-DT, RPS2P48, CDYL, AL513211.1, PDHX, ENSG00000227397, MIRLET7IHG, SGSM1, RAB44, MBNL3, PMEPA1, ENSG00000258017, RABGGTB,
MIR1470, ELP2, SCML2, KAT5, AL080276.2, LOC105371083, CCDC71, SLC31A1, PAXIP1, ENSG00000256007, PHF19, AP001619.1, CD274, HSPB9, WBP1, FBXO32, EIF3J-DT, TMEM44, IARS2, TENT4B, PTGES3L, MCEMP1, TMEM141, SMIM10, RBM27-POU4F3,
SELENOF, UBALD2, PTGS2, AK1, SCUBE3, FUCA2, ENSG00000159239, CCDC86, LOC124900411, NSMCE3, ENSG00000260148, SMIM20, BNC2, PARP1, CXXC1, TYK2, AC007879.3, ENSG00000260874, ARHGEF18, BTRC, RAB6A, BLOC1S6, PLXNC1, SUPV3L1, RFWD3,
ENG, LINC02899, MON1B, EEF1A1, LINC02614, OSBPL1A, OR10Y1P, LAMTOR3, ADORA2A, DCUN1D5, LINC02608, LRCOL1, AC127024.2, EDIL3-DT, AC011445.1, PPP1R12C, PPP1R13B-DT, BAZ1A, RNU6-798P, TBX10, ITPRIPL1, GAPDH, TEFM, P2RY12, TMEM198B,
LPP, ZDHHC5, ENSG00000224063, AC145285.6, BSG, HIF1AN, ENSG00000220804, CNOT4, AFTPH, SPTBN4, LARP4B, MYL2, XPNPEP1, KDM3A, SNORD88C, ENSG00000258101, FOXP4, LOC100132834, ENSG00000281311, LZTFL1, CDO1, C22orf23, XPR1, TASL, SYNGR4,
ENSG00000274086, TAFAZZIN, PINLYP, SORD, WDFY2, PRPF18, PDXK, AGRN, SLC16A5, ANKRD55, LAMP1, ODAD4, ENSG00000226853, AP2S1, RPS15, SMG1, CNOT6L, ZC3H13, LINC01931, CCKBR, DCXR, N4BP1, FBXO3, DHX9, Z95114.4,
TLCD4, AL161729.1, UBXN11, ENSG00000232298, CFAP68, MIR7156, CCN3, ENSG00000280571, RBBP8, ENSG00000274874, WFDC3, LINC01623, GNAT1, B4GALT3, REEP4, TIMM22, DYNLL1, ACSS3, OSER1, ENSG00000272647, AC002368.1, CCNDBP1, SAR1A, CLASRP, MIATNB,
CPNE4, TARBP2, ZMYM3, TNIK, C21orf58, HDGFL2, PIK3R2, ENSG00000252011, MID1, NMRK1, ENSG00000106540, SACK1A, KCNN3, HK3, ENSG00000260249, MIR199B, VTI1A, MIR4422HG, ZNF789, TMEM182, GPRIN1, MAGI1, RPS15AP1, SLC25A30, HNRNPK,
NAP1L1, HDAC5, ENSG00000237753, AC005021.1, IL7R, MAPKAPK3, NPEPPSP1, VWCE, ENSG00000244560, LRFN4, KIAA0586, ENSG00000255641, RPS27L, PDPR, HYI, H2AZ2, HTR7P1, FAM171A1, DCAF4, DIPK1B, CIT, DRC11L, MRPL9, CD101, MINCR,
TTL, ABCF3, ENSG00000270332, B4GALT7, SHKBP1, NOP10, H2AZ1, ENSG00000271938, TP53I13, RHOF, ALG10B, PLXNA3, ENSG00000273596, HACL1, AC147651.3, EIF5B, ENSG00000242244, WARS2, RANBP1, SNORD58B, CCNJL, BLTP3A, ZNF19, DZIP1L, CD83,
SLC19A1, RNFT1-DT, FIZ1, HTR3A, IKBIP, MCTP2, SLCO2A1, RN7SKP175, TIFA, AC093010.2, MARK2, ENSG00000280987, GPN2, RPS4XP18, FER1L6-AS1, OARD1, PIGQ, ANXA3, AC090617.1, ENSG00000236953, VAMP2, ENSG00000261242, CHST14, WIF1, CCDC97,
MYL4, AL137802.2, GOPC, UBE2Z, AC138207.4, ENSG00000203761, RPS3AP18, ZNF281, NR2F1, ZER1, MRPL13, SNORA5B, ARFIP1, DDR1, ZNF71, RXRA, ENSG00000281010, GCN1, H2BC15, MIR3934, FOSB, CYP46A1, NOTUM, LY9, EIF4G2,
FAM90A1, COQ8A, ANKRD9, CLEC11A, DOK4, ANKRD13A, MIR3944, MAPK13, AL356414.1, PXMP4, COPS7A, LINC02202, SAXO2, RUFY2, CDCA8, TMEM232, MIF4GD, ENSG00000178503, SATB2, NT5DC4, LINC02068, RMND5B, FUOM, TNIP3, RCC1,
ENSG00000249650, CTNNA2, MTHFR, HSD17B14, TRBJ1-4, AC080129.1, TYW3, ETV3, ENSG00000280302, CLCNKB, GTF2F1, METAP2, GAD1, PROCR, SLCO3A1, AL138831.2, RNVU1-18, CEACAM1, JARID2, NT5E, PHETA1, OGDH, SIGLEC9, PITPNA, ALKBH1,
MIR4710, PAQR8, GEMIN8, TCF3, NPB, NACC2, MAPKAPK2, ENSG00000266101, SEC24D, POLR3G, C9orf40, PRMT2, FOXM1, AP3B2, SYTL1, PDAP1, LRBA, IL10, BIN3, SLC38A9, ZFP62, ZFX, ENSG00000247317, CLIC4, ENSG00000279001,
MRPL38, AJ006995.1, RRS1-DT, MRPS26, ENSG00000228201, ENSG00000227038, RNA5SP155, HDAC1, HMCN1, EFNA3, RN7SL615P, GNB1L, SRSF12, MIR609, MIPEP, COX6C, CPNE8, H2BC4, CGGBP1, HCFC1, GPR19, VMA21, CDC42, COXFA4L2, MRPL57,
FBXL13, GZMOP, MAT2A, CCNJ, NAP1L4, TBP, RTN1, KCNT1, SLC16A2, LANCL2, TAF12, AC026803.2, LOC124903883, DVL1, LIN9, TRIM16L, UQCRH, RNA5SP462, SLC31A2, DBNL, TBCC, CNNM3, ZNF143-AS1, FDXACB1, ZNF606-AS1,
CUX2, ALG2, HILPDA-AS1, CIBAR1P2, PSMD5, FBXO42, PDP2, RNU6-103P, ATP6V1C1, RPL19, TPCN1, TRIM23, ENSG00000272259, BRI3, AC244453.2, GIHCG, AC008731.1, SEMA3F, SPART-AS1, CAPN14, MIR4716, STUB1, ENSG00000256073, MIR5188, B9D2,
ENSG00000259080, SRR, ARHGAP18, ABCF1, ZNF521, NARS2, UFM1, ENSG00000224579, CLTA, RPL21, ITFG1, ENSG00000278217, PANX1, NUP43, ALS2CL, CLK4, NTN4, HCG18, RPS14P10, SMIM29-AS1, RNU6-534P, ENSG00000254027, MBD6, RASSF1-AS1, MS4A4E,
TP53I3, SLC39A4, FZD6, MYCBP, TRIM13, AL445490.1, PMS2P3, AC025176.1, HDAC2, LINC00861, MRPL50, RHCG, NOC3L, ENSG00000273189, IGKV2-18, ZDHHC17, WEE1, PRDX1, C6orf120, GLCCI1, LINC00910, LINGO1, BZW1, ENSG00000260861, SNRNP25,
KIAA1143, MIR3659, ZFYVE1, RITA1, SAP18, C11orf91, SPTBN1, PPFIBP1, ENSG00000266920, LMLN, PIP5K1A, GMIP, ENSG00000233246, SUCLG2, MAP3K7, EPHA5-AS1, AC110058.1, PIK3CD, PPP2R5E, UBE2R2, MTF2, ENSG00000259205, MAX, MMS19, RNU6-403P,
ENSG00000283224, FBXO16, UNC93B1, YIPF5, MYO1H, MRPL45, CTBP1-AS, ENSG00000254929, ENSG00000182257, AC096536.2, POLR2J4, NFRKB, COX8A, AC009063.1, ZNF175, MYO9B, RALGAPA2, AC018653.1, AL691432.2, KCNH6, SH3BP1, ENSG00000226133, ENSG00000236519, XPO7, ZSCAN9,
FALEC, TICRR, SCUBE1-AS1, PDCD6IPP2, BAG5, ENSG00000261215, CIZ1, NDUFS1, PWP1, TRIAP1, HIVEP1, ENSG00000233073, TBC1D10A, FLJ46284, ENSG00000280177, ENSG00000227543, ING5, RNF146, TMEM234, ARFRP1, FAM86DP, HNRNPDL, CPSF6, AC100791.1, PAIP2B,
MACIR, AC103739.2, RSAD1, DUSP4, TMEM184A, IRX5, KRT8P36, IGLV4-3, TMEM268, GTF2IP4, GRM8, CYTH1, MMP7, KNTC1, SNAP47, ALDH3B2, KYAT3, HAS3, ZFX-AS1, TPST2, TIRAP, AC025154.1, SIAH2, LOC105372480, GALNS,
FGD5-AS1, FAM111A-DT, OR10AA1P, AC015813.1, BACE1-AS, ETNK1-DT, LONRF1, NBPF1, RABIF, UFSP2, TUBGCP4, NPEPPS, PARPBP, CNNM2, UBE2L6, ENSG00000231188, SLC2A13, PRKCA, EEIG2, RNU6-950P, ENSG00000272057, KIF22, NABP2, ACVR2B-AS1, SPATA7,
PKDREJ, ELMOD1, ENSG00000283352, CASC3, WDSUB1, AL008726.1, RAB5A, EML2-AS1, DCUN1D1, TIMP1, BCL7A, ENSG00000176232, GCHFR, YJU2, ENSG00000272400, ENSG00000282933, HUS1, DYNC2I1, TRIOBP, BTG2-DT, EPB41L3, ITPKB-IT1, ABCC11, LOC101929698, SYT5,
ENSG00000229401, FAM13B, CIDEB, IFFO2, USP46-DT, ALPK2, H4C13, RNU2-17P, ZKSCAN1, PKIG, DUS4L, ZEB2-AS1, SENP2, CLK1, NUS1, QPRT, ENSG00000277828, PPEF1, CLDN6, DNAJA2-DT, RETSAT, ZNF587, VAMP8, GBA1LP, ENSG00000245958,
AP003419.2, ENPP4, AL731577.2, MALL, CDV3, ANKRD55-AS1, PSMG3, PXMP2, WIPF2, DENND2C, GMEB1, SNHG20, MIR3131, MANSC4, SH3GLB1, NFE2L2, SMARCD1, AFG2A, ZNF608, ZNF419, SELENOW, SCML1, AL583852.1, CDKN2D, DGKG,
CHRNA4, AC007375.3, ERCC4, CBLB, CDC42SE2, KCNQ1OT1, SLC25A22, GM2A, CCNT2, PSMD10, IGF2BP1, QSOX2, GEMIN2, MIR3180-5, FBXO9, TXNDC2, BUD31, PRCD, GET3, BSDC1, TRPV4, MARCHF9, PYURF, KRI1, XPOT,
LSM11, MYL12B, HS1BP3, UROD, PHLDB2, SARAF, LINC02709, CAPS2, SOX9-AS1, MTA1, SRGAP2C, CERS6, ERG, AC018730.1, ZNF766, RN7SL111P, QSOX1, AL161937.1, COX15, XRCC2, ARHGAP42-AS1, ZNF333, ENSG00000270316, TWNK, PLIN5,
RAB7A, LOC100129923, CFAP44, TIGIT, ARMC10, SETDB2, TEX2, KLK5, CHD7, MED7, BRD3, MIR3613, SNX2, IMMP2L, ENSG00000256171, GLIS3, TSPAN16, ABL2, RNA5SP41, SUGP1, ENSG00000254973, FN3K, KDM3B, AL359258.2, PTPN21,
ME2, GNPDA2, CSF3R, ENSG00000213160, TTC23L, ENSG00000256280, ENSG00000279340, NKIRAS1, ENSG00000280086, SRGAP3, AL669970.2, POFUT3, FGF11, SCAP, SNORD43, LAPTM4B, PCDH12, LETM2, ENSG00000259522, NDUFAF2, P2RX5, UST, CCDC38, ENSG00000215447, ENSG00000256100,
PIANP, MCRIP2, SLC12A2, BOD1, H2AX, LOC105373496, BLCAP, KIF13A, ACOT8, KRT10, STAU2, ENSG00000196295, MIR4425, AC103724.3, FGD2, AP001267.4, APOC2, TTC3, LY6G6D, ITGA5, ENSG00000214145, AC129510.2, PIH1D1, HSF2, CDHR3,
AC145207.2, ENSG00000266824, RNU6-1213P, AC137590.2, EXOSC1, PDE8B, LTBP1, RAD51D, ENSG00000271002, CDKL3, RB1, SETD6, ENSG00000226435, CAPN1, LINC01169, LINC01664, LOC107984377, AL122008.1, HOXA9, MSH3, CUX1, ENSG00000257169, REEP2, MYO3A, MIR3681HG,
MAML1, ULBP1, MGMT, CCNC, SOCS3, PLS3, AL133346.1, CFAP58-DT, GPX1, RBCK1, THUMPD3, ZEB1-AS1, SNORD13P1, HYCC2, RNF183, C16orf46, FARP1, AC069234.4, DMTF1, BTN2A2, ENSG00000224616, AOC1, SNRPE, P3H1, ASB2,
ACD, CRK, RBMS3-AS3, LOC100128059, BBLN, RHBDD2, CREG1, PIK3CA, HMGA2, ULBP3, ENSG00000258658, TM9SF2, CD302, ATP5F1D, DCAF15, FOXJ3, THAP7-AS1, WEE2-AS1, PPME1, TRIO, DNAH10, SNAPC4, LOC100533670, CNRIP1, TMOD1,
CDON, SCN8A, LINC01235, FAM107B, AC112907.1, CYP51A1-AS1, PTPRS, RNF175, ENSG00000271888, LENG8, SRP54, LRRC42, AP1AR, ENSG00000272694, LOC124904917, IK, ENSG00000261437, MTFR1L, DSE, AC006450.1, IFI30, YWHAZ, ZNF213, LYRM1, SIN3A,
RLIM, PNKD, YTHDF2, NBPF19, ENSG00000272645, SLC16A7, ZC3H12D, NAPB, GRINA, RAD21-AS1, GPRC5B, GNAZ, MRPS25, TGFBR2, CENPU, CDC123, TOGARAM1, ENSG00000269533, LCLAT1, SIGLEC12, NUP205, SLC24A4, ENSG00000258168, HSH2D, MIR7153,
SF3A2, ENSG00000205488, MON1A, AL031848.2, LOC100421173, MIR320C1, KHK, CDYL2, MAGOHB, TRIB3, EVL, IRGQ, ENSG00000233547, PAX6, LINC02569, MFAP4, TRMT10C, ENSG00000281620, ZNF133, ENSG00000277577, LINC00467, IFT25, TRANK1, RN7SL736P, MCM3AP-AS1,
CPEB2-DT, AL135905.1, ZNF70, FRAT2, TUBB6, TESK2, PRSS36, FPR1, STK26, RPS2P53, AL360268.1, ENSG00000277269, OSGEP, APOBEC3F, FKTN-AS1, SPP1, SH2D4A, SNAI1, PORCN-DT, ZSCAN30, OR51G2, MND1, DNAJC25, RNASE6, RFXAP,
SGO1, WDR89, USP32, CFAP53, SURF6, PPP2R2B-IT1, ING3, ARPC4, DENND2D, LOC124902940, RNU4-1, BBIP1, AOX2P, FGFBP1, TMEM187, IGLV3-7, OSBP2, RNASEK-C17orf49, RC3H2, RN7SL868P, GOLGA5, CFL1P1, ENSG00000224358, OLFML2B, GSKIP,
RIDA, AC005746.2, ZNF575, CHFR, ENSG00000249740, AC009630.2, NFKBIB, FAM86C2P, C14orf93, RUBCN, GLTC1, SLC9A7, RBM33, EHMT2, SPATA33, CYB5D1, AVPR1B-DT, ENSG00000258638, SLC40A1, RNF24, NME4, LPGAT1, YWHAE, AC087292.1, PSIP1,
RPS9, ARHGDIA, TMEM74, NUDT4, ENSG00000244513, RPS6KA1, C1QL4, VCAN, ENSG00000250634, RAMAC, PRKCQ-AS1, RIC8A, ENSG00000232793, SYN3, ATP5MF-PTCD1, AC007405.3, DENND1B, PRKCZ, NAPRT, DNAJA1, MEAK7, MIR3193, PLEKHA2, SYT1, PELI1,
MIR4645, MTMR14, ENSG00000158169, METTL1, CHSY1, MAFA, TAB2, HIC1, AC020922.4, TTBK2, LIFR, ANKRD52, CPNE5, DNAI1, LINC02404, ENSG00000256742, ENSG00000227925, ANGPT1, ENSG00000230337, PIGL, UQCRC1, B2M, FOXP4-AS1, UCKL1, FTX,
ENSG00000187695, PRELID3BP5, AC005523.1, AC044849.1, SMYD2, ALDH3A2, ENSG00000232497, LINC00028, ZGPAT, ENSG00000263709, ACSF2, AC097724.1, ZNF446, SUV39H1, KCNMA1-AS1, YIF1B, MCIDAS, AL137779.1, ENSG00000214533, ENSG00000271538, RNF215, NRSN2-AS1, H3P1, PPP1R12A, COPS6,
ZNF503-AS1, RHOBTB3, LIX1L, AD000671.3, CACYBP, SLC12A6, TOR1B, FAM86EP, RHOB, PCOLCE-AS1, ZFP82, SCARB2, CABIN1, SLC25A28, METTL13, AP001208.1, LGALS1, CYFIP2, ZNF396, EPM2AIP1, ZNF579, FAM193B, ITGB2, PPP1R3E, AC068205.2,
HMGXB4, RGS2, CLUHP3, ENSG00000227728, SDHB, SLC7A9, ZBTB3, BICRAL, AXIN2, ERCC6, ITK, DEFB130C, GALNT18-AS1, ARHGAP28, DNAJB1, CPSF4, GSTA9P, ENSG00000261431, RTF1, PARP15, USP5, ENSG00000244153, HSPG2, EDC3, RRP36,
CYRIB, SFT2D2, AC022364.1, SCYL2, USP8, LRRC40, ORMDL3, VPREB1, ENSG00000268510, LRRK2, MIR22HG, C8orf82, NDUFA3, LINS1, TMT1A, AC005332.1, DOK2, KLF7, STX3, RAD9A, ELANE, PACSIN3, MSRB2, FCSK, LTC4S,
HERC6, ENSG00000279407, MST1, RALGPS2, FAM234B, KLRK1, SCD5, LINC00165, GSG1, TOP1, BRSK1, LOC124904769, DDX59, HNRNPH2, ANO8, AP3D1, ENSG00000257221, PECAM1, LINC01569, SDHAF2, CD2BP2, RWDD1, BTD, CKAP5, FUT4,
SCRIB, MGRN1, AC090360.1, ENSG00000267287, ATG101, EFCAB5, CTBS, ATP2B1-AS1, SHCBP1, FKRP, ENSG00000225422, LUZP1, SMC1A, AC005288.1, ANKRD11-AS2, SNX13, NOS1AP, CASD1, MOSMO, ATP5F1C, ENSG00000186448, CIB1, SNORD13, HIVEP3, RIOX2,
LIMD2, ENSG00000272969, STAT2, STK32C, CEP164, ARAF, ENSG00000272053, ENSG00000278013, ENO1-AS1, ANK2, MAP2K4, RRP1, EPHX2, USP30, AMDHD2, GALR1, FGFR1, ENSG00000267022, PLSCR3, URI1, XAB2, POLR3GL, CACUL1, IDH1-AS1, AP002358.1,
DEPDC5, FAM229B, KRABD5, ALG8, GALC, SECISBP2, NNT, TKT, ENSG00000258830, AL357673.2, CEP350, FXYD2, P3R3URF, GNPAT, AC006483.2, POR, PLAGL1, IQGAP2, EEIG1, RN7SL211P, LOC124902571, PFDN6, LRRC59, ARHGAP45, KIAA0040,
TMBIM4, SRP72, DCAF17, LOC100996660, BX255925.1, DPH1, CFAP161, DDX25, XIAP, AC002128.2, SELENOI, RNF207, TTC33, PGLYRP1, ENSG00000225063, CCDC87, ENSG00000227755, CCDC146, SPATA2L, NAXEP2, S100A1, FERMT2, DAP-DT, LOC105375781, KIF27,
LEMD3, AC004471.2, GRWD1, MCPH1-DT, PFKL, MINDY2, MYORG, HNRNPUL1, ENSG00000234350, EXOSC8P1, LPCAT3, FANCL, TMUB1, RN7SKP276, ENSG00000223797, SLC9A3-OT1, GCAT, CACTIN-AS1, GATAD2A, NUDT5, CXCL16, PCDHGC3, ENSG00000280221, TFF1, XBP1,
ICMT, CYB5A, RAD54L, TRIM46, KAT7, FRG1-DT, ATP5PB, NCKAP1, MAP3K5, RUSC1-AS1, TBCB, TBCEL, HIPK1-AS1, TIMM23B, PAN3, CASP7, SH3GL1, SASH3, CD200R1, PLIN2, CELF1, POP4, RBL1, NOC4L, TRIM33,
ENSG00000254314, FANCM, PTPN9, CFAP263, CCT6B, IMMP1L, RNU7-7P, SLC52A2, IL11RA, TMEM263-DT, DHCR7, HLA-A, NFYA, SPATA4, LRRC39, EFR3B, CDH2, LMTK3, ZNF786, AC117465.1, ADSL, ZNF185, RTRAF, ZNF417, KDM5B,
DPY19L2, CNIH2, AC126696.1, MYH9, RNU6-1276P, ECT2, KRT8P18, REXO1, RNU6-1107P, TPBG, DUSP28, CLK2, ARL2, ENSG00000230385, IPO8, PRAG1, NME1-NME2, DYNLT2B, IRAK4, PRSS37, UQCC3, CTNNB1, FAXC, MAD2L1BP, ENSG00000267986,
NDUFAF7, SHISAL2B, LOC100131496, ENSG00000257954, EIF2AK4, CYBRD1, AL133551.1, CNPY2, LRRC63, PDSS2, TRIM26, EXOC3, TBC1D32, PTPN2, LINC01132, NAA35, XRRA1, AC010336.3, AP000640.1, PTMS, MIR425, ENSG00000259229, FAM131B-AS2, MKRN1, ENSG00000214264,
PAFAH1B3, AC090506.1, NALT1, KCNN4, TSPAN14, TLCD4-RWDD3, TK1, KLHL5, LINC02615, PSMB2, BCL2, TMEM68, SMG7-AS1, INSIG1-DT, RAB35, SHLD3, MIR27A, MINDY2-DT, AP3M1, ENSG00000236790, MAN1A2, INKA2-AS1, ENSG00000276386, PFDN2, SMARCAD1,
AARS2, ENSG00000281162, FXYD1, PIGG, EML2, TMEM167B-DT, RAI1, AC100793.2, SNRPF-DT, NFAT5, ATXN7, CTSD, RNU6-410P, SNRNP70, GUCY1A1, MXI1, RPL23A, ZNF546, LNCATV, SEPTIN9, FOXN3-AS1, TMEM248, CLPX, ASPG, HHEX,
OPN3, ENSG00000272162, ENSG00000282996, RPL30, PLEKHM3, NCBP2L, TCEANC, RIF1, CHRNA6, GABARAP, PDIA4, ERVK3-1, NDUFS7, NUBPL, LRRC3B, FBRSL1, SIPA1L3, ATG12, EXT2, KLF2, SLC4A2, ATM, ENSG00000267228, AC021491.4, VDAC2,
EPHB4, NUP98, VRK3, LTV1P1, ZNF485, AC011676.4, POLR3A, ZFYVE16, ENSG00000267990, GZF1, PARM1, PDGFRB, ECE1, PMS2, MISP3, RNA5SP440, IQSEC3, AC011611.2, PARP10, RDUR, AC131971.1, SP2, AL357314.1, AL162713.1, SNORD2,
AC100835.1, CCL24, CYSRT1, SLC39A3, ATP7A, ENSG00000249898, ENSG00000224727, MIR4505, FDX2, CCDC107, ENSG00000224307, AC023509.3, AL592301.1, SBF2-AS1, MTR, XKR9, MAGEH1, RAPGEF2, ZMIZ1, TRIM28, OCSTAMP, TBCK, ENSG00000280155, CDNF, FANCA,
RNF13, ZNF302, POLR3H, ENSG00000223725, ISCU, USP2-AS1, ENSG00000258569, ENSG00000280186, LINC01431, TATDN1, ENSG00000228322, TRUB1, SEC24B, GRSF1, TCF7L2, FMN1, STATH, C16orf54, IRAG2, CCNT1, MYRF, TRNAU1AP, BLVRB, ESAM-AS1, HDAC8,
AC008655.2, XRCC5, PICALM, UTP18, ARSI, ENSG00000267952, AL049775.2, ENSG00000224162, SPTLC2, NEDD8, POLR2K, DENND4A, ENSG00000248578, MADCAM1, DGKI, PIMREG, CGAS, INPP4B, LOC102723324, MIR126, TEPSIN, MSH6, NUBP2, H3C10, LCT-AS1,
ENSG00000248161, MLST8, ENSG00000253133, MIR3189, UBA6, ENSG00000237004, NONO, DYNC1H1, CMPK1, CCND2, AC021016.3, ENSG00000230185, PAQR9-AS1, CYP4F8, LOC102724023, RFC5, IL6R, INTS11, CHAF1A, EEF2, SLC38A1, TECPR2, ZSCAN25, SAMD14, PPP4R4,
SETD1B, CNOT10, PNKP, GPR82, GRIK4, EIF4G3, RIMKLA, FRS3, KLHL8, CREBZF, ZP1, ZC3H10, MICALL2, ADRM1, GPM6A, ENSG00000234494, SLC39A7, C1orf52, MIR4787, AMPH, RASA2-IT1, IGFBP6, TESMIN, NSMF, NQO1-DT,
BIRC6, CDK5, CFAP36, ENSG00000257052, AP001432.1, LINC03015, TTC27, PAK4, LRRCC1, ENSG00000269019, TRMT61A, SYT7, ZWINT, MRPS7, MBTPS1, SPAG4, SNAI3-AS1, ENSG00000278952, C4orf33, LINC03224, PDIA3, LRPPRC, CLPTM1L, DBF4B, ENSG00000226864,
SAP25, ENSG00000169084, SNHG12, PDCD10, DTNA, CD37, TRAJ3, ENSG00000228340, CORO7, H4C16, RBM18, CLCN6, EPS8L3, SLC4A8-AS1, CTNS, KCNG2, SMC1B, C2orf72, TOR3A, TIMM21, ENSG00000272269, C11orf24, WFDC1, ECHDC2, ENSG00000253434,
PACRG, ZBTB7A, ZNF641, MT-RNR1, ENSG00000281348, POC5, CHMP3, IMMT, CDHR2, TADA1, ZFAND2A-DT, AC020558.1, WDR35, GAS2, ZFAND2B, SMYD3, TSEN15, COBLL1, NMT1, GIPR, PPAN, ENTPD6, ENSG00000270136, ATOSA, CAPN15,
MAP3K4, POU5F2, LOC100419668, TRBV13, FRMD6, BMP1, SNRPD3, FOCAD-AS1, RPS27AP6, DENND4B, LAS1L, CUL5, ADORA1, EIF4B, RAB31, RPSAP31, CNTLN, AC067750.1, ZNF614, TRBVB, FAM149A, ENSG00000167807, SEMG1, NXT1, ERGIC3,
AC139887.3, GVINP1, ENSG00000262660, BAK1, ENSG00000251317, P2RX4, PPP1R8, PHRF1, MIR6825, RIBC1, INTS6-AS1, SNHG11, ENSG00000270593, TSLIG3B, NEK8, KIAA1614, ZC3H12A, AP000911.1, LDLRAD3, TMPRSS9, SLC4A4, C12orf76, PUS3, AL450468.1, STING1,
SLC50A1, ANKRD35, HOXA6, ESRP1, AC073842.2, SCAF8, KRT18P15, LGALS7, MIS12, DNAL1, DGUOK, SLX4, TRIM3, CACNA1A, ZBTB33, EIF2AK3-DT, RETREG3, SFXN3, FRMD3, APLNR, ZNF195, SPMIP6, CEACAM21, RNU6-1306P, ENSG00000268804,
ENSG00000259424, ADGB-DT, CCNB1, CDRT15P3, UBE2G1, ENSG00000105793, APOE, COPS7B, BUB1, ECPAS, SNX4, WDR45, ENSG00000224786, CX3CR1, CMIP, UBE2E2-DT, UBA52, ADGRE5, PHPT1, ENSG00000238021, RNF103, SNORD104, XRCC6, ADGRA3, SUDS3,
CYP24A1, ANKRD12, TMEM123-DT, LOXL2-AS1, TFIP11-DT, ENSG00000248209, ENSG00000259251, PRR29, HSPA5-DT, SNRNP27, PLCXD1, LY96, FGFR1OP2, CRKL, ENSG00000234814, MAP3K9-DT, SPACA9, TBC1D15, TM7SF3, UPF2, BOLA3, ENSG00000230138, ENSG00000246323, RN7SL1, WRAP53
